Gene list: 16479545-Table2
Species: Homo sapiens
Database: Harmonizome dataset GeneSigDB Published Gene Signatures
Study: PMID:16479545
Link: http://genesigdb.org/genesigdb/signaturedetail.jsp?signatureId=16479545-Table2
Set type: PubMedID
Association: gene-PubMedID associations by PubMedID of publication reporting gene signature
Measurement: association by data aggregation

Genes (56):
CD80, TNF, CXCL11, CCL4, CCL2, NOS2, CSF1, CD44, IRGM, GBP2, IFNB1, PTGS1, CD14, CXCL10, IL1A, CCL3, TIMP2, TIMP1, CCNA2, TLR4, ARG1, TLR2, CCL22, CCL7, IL12B,
FCGR1A, IL36A, IFI16, FCER1G, GBP4, IL10, PTGS2, MSR1, CLEC4E, ITGAM, CCL17, HLA-DQA1, ADGRE1, CCL5, CD86, CD83, MRC1, IL6, CXCL9, TFRC, CXCL2, IL1B, MMP12, IL15, FCGR2A,
IL18, TTK, ITGAX, CDC45, FCGR2B, IFNGR1
